Set: regulation of interferon-alpha production
Species: Homo sapiens
Database: Harmonizome dataset GO Biological Process Annotations 2023
Description: Any process that modulates the frequency, rate, or extent of interferon-alpha production. (Gene Ontology, GO_0032647)
Link: http://amigo.geneontology.org/amigo/term/GO_0032647
Set type: biological process
Association: gene-biological process associations from curated gene annotations
Measurement: association by literature curation

Genes (27):
TBK1 TLR8 DHX9 HAVCR2 IRF3 TLR7 NMBR NMB TLR3 IRF5 HSPD1 STAT1 CHUK IFIH1 RIGI IRF7 TLR4 DHX36 SETD2 MAVS TLR9 RIPK2 IL10 NLRC3 DDX3X
LILRA4 PTPRS
